Signature: Breast_Lombaerts06_43genes_TGBFb
Species: Homo sapiens
Database: GeneSigDB
Description: Table 3 Selection of differentially expressed genes involved in TGFB  matrix remodelling and cytoskeleton
Tissue: Breast
Study organism: Human
Platform: Custom cDNA Array
Source paper: PMID 16495925, Table31

Genes (42):
- S100A2 (S100 calcium binding protein A2)
- CDH1 (cadherin 1)
- CAV2 (caveolin 2)
- MMP3 (matrix metallopeptidase 3)
- STC1 (stanniocalcin 1)
- FN1 (fibronectin 1)
- TFAP2C (transcription factor AP-2 gamma)
- CAV1 (caveolin 1)
- KRT8 (keratin 8)
- SERPINE2 (serpin family E member 2)
- S100A3 (S100 calcium binding protein A3)
- MDM2 (MDM2 proto-oncogene)
- CD44 (CD44 molecule (IN blood group))
- TGFBR2 (transforming growth factor beta receptor 2)
- ANXA1 (annexin A1)
- TFAP2A (transcription factor AP-2 alpha)
- MMP14 (matrix metallopeptidase 14)
- KRT7 (keratin 7)
- VEGFC (vascular endothelial growth factor C)
- BMP1 (bone morphogenetic protein 1)
- RAC2 (Rac family small GTPase 2)
- COL5A1 (collagen type V alpha 1 chain)
- ITGB1 (integrin subunit beta 1)
- FOSB (FosB proto-oncogene, AP-1 transcription factor subunit)
- ANXA8L1 (annexin A8 like 1)
- SERPINE1 (serpin family E member 1)
- TGFB1 (transforming growth factor beta 1)
- PLAU (plasminogen activator, urokinase)
- TPD52 (tumor protein D52)
- PLOD2 (procollagen-lysine,2-oxoglutarate 5-dioxygenase 2)
- MSN (moesin)
- FST (follistatin)
- SPARC (secreted protein acidic and cysteine rich)
- COL15A1 (collagen type XV alpha 1 chain)
- MAPK1 (mitogen-activated protein kinase 1)
- RHOD (ras homolog family member D)
- RHOB (ras homolog family member B)
- MMP2 (matrix metallopeptidase 2)
- TGFB2 (transforming growth factor beta 2)
- DSP (desmoplakin)
- KRT19 (keratin 19)
- CSF1 (colony stimulating factor 1)
